Organism: Xenopus laevis
Source: Alliance of Genome Resources disease annotations
Evidence codes: IEA electronic annotation

Associated genes (1):
- cdk5.L (cyclin-dependent kinase 5 L homeolog): implicated via orthology, IEA based on CDK5 (Hsa)

Disease: lissencephaly 7 with cerebellar hypoplasia
A lissencephaly characterized by lack of psychomotor development, facial dysmorphism, arthrogryposis, and early-onset intractable seizures resulting in death in infancy that has material basis in homozygous or compound heterozygous mutation in the CDK5 gene on chromosome 7q36.1.
Identifier: DOID:0112231
Synonyms: CDK5-RELATED CONDITION; LIS7
Parent terms: is a lissencephaly; is a autosomal recessive disease; is a cerebellar hypoplasia
